# bile acid binding

Organism: Mus musculus
Source: Gene Ontology annotations
Aspect: molecular function
Evidence codes: IBA biological aspect of ancestor; IEA electronic annotation; IMP mutant phenotype; ISO sequence orthology; ISS sequence or structural similarity

Binding to a bile acid, a steroid carboxylic acids occurring in bile.

Genes annotated directly (4):
- Napepld (N-acyl phosphatidylethanolamine phospholipase D): enables, IEA; ISO
- Nr1h4 (nuclear receptor subfamily 1, group H, member 4): enables, IMP (has input chenodeoxycholic acid) PMID:21757002; IEA; IBA; ISO
- Pla2g1b (phospholipase A2, group IB, pancreas): enables, ISS
- Pygl (liver glycogen phosphorylase): enables, IEA; ISO

Genes annotated directly: enables, ISO (6):
Akr1c12, Akr1c14, Akr1c20, Akr1cl, Fabp1, Stard5

Genes annotated directly: enables, IBA; ISO (5):
- Akr1c13 (aldo-keto reductase family 1, member C13)
- Akr1c18 (aldo-keto reductase family 1, member C18)
- Akr1c19 (aldo-keto reductase family 1, member C19)
- Akr1c21 (aldo-keto reductase family 1, member C21)
- Akr1c6 (aldo-keto reductase family 1, member C6)

Further genes annotated to more specific terms (2):
- Tulp3 (TUB like protein 3)
- Vdr (vitamin D (1,25-dihydroxyvitamin D3) receptor)

Identifier: GO:0032052
Parent terms: is a monocarboxylic acid binding
Child terms with annotated genes: lithocholic acid binding (3); chenodeoxycholic acid binding (1)
